Organism: Homo sapiens
Source: MSigDB 2026.2.Hs, GO molecular function

Members (11):
- ERCC2 (ERCC excision repair 2, TFIIH core complex helicase subunit)
- DNA2 (DNA replication helicase/nuclease 2)
- ZGRF1 (zinc finger GRF-type containing 1)
- TWNK (twinkle mtDNA helicase)
- UPF1 (UPF1 RNA helicase and ATPase)
- BRIP1 (BRCA1 interacting DNA helicase 1)
- IGHMBP2 (immunoglobulin mu DNA binding protein 2)
- DDX11 (DEAD/H-box helicase 11)
- SETX (senataxin)
- PIF1 (PIF1 5'-to-3' DNA helicase)
- HELB (DNA helicase B)

Gene set: GOMF_5_3_DNA_HELICASE_ACTIVITY
5'-3' DNA helicase activity
Exact source: GO:0043139
